MYCBPAP (Homo sapiens): relations recorded in curated interaction databases

MYCBPAP interacts with AZGP1 (BioGRID) [PMID 33961781]; BIRC2 (IntAct/BioGRID) [PMID 30561431]; CANX (IntAct/BioGRID) [PMID 29568061]; CASP4 (IntAct/BioGRID) [PMID 17353931]; CDK19 (IntAct/BioGRID) [PMID 17353931]; CEP97 (BioGRID) [PMID 33961781]; CHSY1 (BioGRID) [PMID 33961781]; CHSY3 (BioGRID) [PMID 33961781]; CPA4 (BioGRID) [PMID 33961781]; CTSV (BioGRID) [PMID 33961781]; FBF1 (IntAct/BioGRID) [PMID 26638075]; GSDMA (BioGRID) [PMID 33961781]; HAL (BioGRID) [PMID 33961781]; HNF4A (BIND) [PMID 14988562]; IQGAP3 (BioGRID) [PMID 33961781]; KLK7 (BioGRID) [PMID 33961781]; KPRP (BioGRID) [PMID 33961781]; MST1R (IntAct/BioGRID) [PMID 35384245]; MYCBP (IntAct/BioGRID/HPRD) [PMID 12151104, 12223483]; POF1B (BioGRID) [PMID 33961781]; PRKAR2A (HPRD) [PMID 12151104]; SBSN (BioGRID) [PMID 33961781]; SERPINA12 (BioGRID) [PMID 33961781]; SERPINB4 (BioGRID) [PMID 33961781]; TGM1 (BioGRID) [PMID 33961781].
MYCBPAP interacts with TGM3 (BioGRID) [PMID 33961781]; TTC28 (BioGRID) [PMID 33961781]; VHL (IntAct) [PMID 17353931].